Gene list: tracheal stenosis
Species: Homo sapiens
Database: Harmonizome dataset DISEASES Text-mining Gene-Disease Association Evidence Scores
Set type: disease
Association: gene-disease associations from automated text-mining of biomedical literature
Measurement: association by text-mining

Genes (49):
TEF, ADAMTSL2, ADAMTS10, IDS, PGRMC1, FYRD1, ADAMTS17, TBX4, PDE1C, CPA1, TUBE1, SGTA, CACNA1H, GIPC1, ARSL, ERCC6, THEM5, TAF8, TGFB3, MKKS, TNFRSF4, LRBA, TBX5, FBN1, GREM2,
NOTCH1, FGF10, BCS1L, SRY, MMP25, PENK, FGFR2, LIG3, PRTN3, TTN, SOX9, MLX, LRP5, FLNA, FGF2, SMAD3, MMP14, MEFV, TBX1, HNF4A, SMAD4, MMP7, SMAD2, PTCH1
